Organism: Mus musculus
Source: Gene Ontology annotations
Aspect: biological process
Evidence codes: IEA electronic annotation

Genes annotated directly (1):
- Adk (adenosine kinase): involved in, IEA

Further genes annotated to more specific terms (32):
Ptgdr, Urah, Bloc1s6, Mtrr, Nt5c2, Ak1, Nt5e, Acp3, Aprt, Uox, Pnp2, Nt5c1a, Enoph1, Urad, Ahcy, Ahcyl2, Hprt1, Mri1, Ada, Nt5c1b, Mapda, Adi1, Xdh, Ahcyl1, Mtap,
Nt5c3, Gnmt, Icmt, Apip, Enpp4, Pgm2, Pnp

GO term: purine ribonucleoside metabolic process
The chemical reactions and pathways involving any ribonucleoside, a nucleoside in which purine base is linked to a ribose (beta-D-ribofuranose) molecule.
Identifier: GO:0046128
Synonyms: purine ribonucleoside metabolism
Parent terms: is a ribonucleoside metabolic process; is a purine nucleoside metabolic process
Child terms with annotated genes: guanosine metabolic process (1); L-methionine cycle (10); adenosine metabolic process (16); inosine metabolic process (9); purine ribonucleoside biosynthetic process (8); purine ribonucleoside catabolic process (9); S-adenosylmethioninamine metabolic process (1)
